synaptic vesicle clustering
Homo sapiens, miEAA, miRPathDB GO Biological process mature

microRNAs (3):
- hsa-miR-200a-5p
- hsa-miR-34a-3p
- hsa-miR-200a-3p
